# GOBP_AUDITORY_RECEPTOR_CELL_DEVELOPMENT

Organism: Homo sapiens
Source: MSigDB 2026.2.Hs, GO biological process

auditory receptor cell development

Members (13):
- ANKRD24 (ankyrin repeat domain 24)
- CLRN2 (clarin 2)
- KCNQ1 (potassium voltage-gated channel subfamily Q member 1)
- MYO3B (myosin IIIB)
- PAFAH1B1 (platelet activating factor acetylhydrolase 1b regulatory subunit 1)
- PDZD7 (PDZ domain containing 7)
- PLS1 (plastin 1)
- REST (RE1 silencing transcription factor)
- SLC4A7 (solute carrier family 4 member 7)
- SOD1 (superoxide dismutase 1)
- STRC (stereocilin)
- TPRN (taperin)
- WHRN (whirlin)

Exact source: GO:0060117
